sequence-specific double-stranded DNA binding
Homo sapiens, miEAA, miRPathDB GO Molecular function mature

microRNAs (156):
hsa-let-7c-5p, hsa-let-7f-2-3p, hsa-miR-101-3p, hsa-miR-103a-3p, hsa-miR-106a-5p, hsa-miR-10a-3p, hsa-miR-1181, hsa-miR-1185-1-3p, hsa-miR-1185-2-3p, hsa-miR-1207-5p, hsa-miR-1252-5p, hsa-miR-125a-5p, hsa-miR-125b-5p, hsa-miR-126-3p, hsa-miR-1277-5p, hsa-miR-128-3p, hsa-miR-130b-3p, hsa-miR-133b, hsa-miR-135a-5p, hsa-miR-135b-5p, hsa-miR-138-5p, hsa-miR-139-5p, hsa-miR-140-5p, hsa-miR-142-5p, hsa-miR-144-3p,
hsa-miR-145-5p, hsa-miR-149-5p, hsa-miR-155-5p, hsa-miR-15a-5p, hsa-miR-17-5p, hsa-miR-181a-5p, hsa-miR-181b-5p, hsa-miR-182-5p, hsa-miR-185-5p, hsa-miR-18a-5p, hsa-miR-190a-3p, hsa-miR-191-5p, hsa-miR-195-5p, hsa-miR-196b-5p, hsa-miR-198, hsa-miR-199a-5p, hsa-miR-19a-3p, hsa-miR-19b-3p, hsa-miR-200a-3p, hsa-miR-200a-5p, hsa-miR-200b-3p, hsa-miR-200b-5p, hsa-miR-200c-3p, hsa-miR-203a-3p, hsa-miR-204-5p,
hsa-miR-205-5p, hsa-miR-206, hsa-miR-20a-5p, hsa-miR-21-5p, hsa-miR-210-3p, hsa-miR-211-5p, hsa-miR-214-3p, hsa-miR-218-5p, hsa-miR-22-3p, hsa-miR-223-3p, hsa-miR-2277-5p, hsa-miR-23a-3p, hsa-miR-27a-3p, hsa-miR-29a-3p, hsa-miR-29b-3p, hsa-miR-29c-3p, hsa-miR-300, hsa-miR-301b-5p, hsa-miR-30b-5p, hsa-miR-30c-5p, hsa-miR-30d-5p, hsa-miR-31-5p, hsa-miR-3117-3p, hsa-miR-3144-5p, hsa-miR-3150a-3p,
hsa-miR-3175, hsa-miR-3177-3p, hsa-miR-3184-5p, hsa-miR-320c, hsa-miR-323a-3p, hsa-miR-324-5p, hsa-miR-326, hsa-miR-33a-5p, hsa-miR-33b-5p, hsa-miR-34a-5p, hsa-miR-34b-5p, hsa-miR-34c-5p, hsa-miR-3657, hsa-miR-3680-3p, hsa-miR-3683, hsa-miR-3692-3p, hsa-miR-374a-5p, hsa-miR-378a-3p, hsa-miR-381-3p, hsa-miR-410-3p, hsa-miR-423-5p, hsa-miR-424-5p, hsa-miR-429, hsa-miR-4447, hsa-miR-4467,
hsa-miR-4472, hsa-miR-449a, hsa-miR-4536-3p, hsa-miR-4652-5p, hsa-miR-4669, hsa-miR-4708-3p, hsa-miR-4723-5p, hsa-miR-4749-3p, hsa-miR-4763-3p, hsa-miR-485-3p, hsa-miR-491-5p, hsa-miR-497-5p, hsa-miR-5011-5p, hsa-miR-517b-3p, hsa-miR-519a-3p, hsa-miR-519b-3p, hsa-miR-519c-3p, hsa-miR-524-5p, hsa-miR-539-5p, hsa-miR-543, hsa-miR-548at-5p, hsa-miR-548av-3p, hsa-miR-548l, hsa-miR-5681b, hsa-miR-582-5p,
hsa-miR-605-5p, hsa-miR-6069, hsa-miR-615-3p, hsa-miR-625-5p, hsa-miR-6512-5p, hsa-miR-655-3p, hsa-miR-671-5p, hsa-miR-6731-5p, hsa-miR-675-5p, hsa-miR-6763-5p, hsa-miR-6777-5p, hsa-miR-6783-5p, hsa-miR-6805-5p, hsa-miR-6810-5p, hsa-miR-6820-5p, hsa-miR-6825-5p, hsa-miR-6832-3p, hsa-miR-6835-3p, hsa-miR-6870-5p, hsa-miR-6885-5p, hsa-miR-6889-5p, hsa-miR-708-5p, hsa-miR-7111-5p, hsa-miR-7112-5p, hsa-miR-8085,
hsa-miR-9-3p, hsa-miR-9-5p, hsa-miR-92a-1-5p, hsa-miR-92a-2-5p, hsa-miR-93-5p, hsa-miR-98-3p
